# calcium ion transmembrane transport

Organism: Nakaseomyces glabratus CBS 138
Source: Gene Ontology annotations
Aspect: biological process
Evidence codes: IEA electronic annotation

A process in which a calcium ion is transported from one side of a membrane to the other by means of some agent such as a transporter or pore.

Genes annotated directly (3):
- CAGL0A00517g: acts upstream of or within, IEA
- CAGL0I04312g: acts upstream of or within, IEA
- CAGL0J01870g: acts upstream of or within, IEA

Further genes annotated to more specific terms (3):
CAGL0E05940g, CCH1, MID1

Identifier: GO:0070588
Synonyms: calcium ion membrane transport; transmembrane calcium transport
Parent terms: is a calcium ion transport; is a monoatomic cation transmembrane transport
Child terms with annotated genes: calcium ion transmembrane import into cytosol (3)
